positive regulation of glutamate secretion, neurotransmission
Homo sapiens, Gene Ontology annotations

Any process that activates or increases the frequency, rate or extent of glutamate secretion, where glutamate acts as a neurotransmitter.

Identifier: GO:1903296
Synonyms: up regulation of glutamate secretion, neurotransmission; up-regulation of glutamate secretion, neurotransmission; upregulation of glutamate secretion, neurotransmission
Parent terms: is a positive regulation of neurotransmitter secretion; is a positive regulation of glutamate secretion; is a positive regulation of synaptic transmission, glutamatergic; is a regulation of glutamate secretion, neurotransmission
Regulates: positively regulates glutamate secretion, neurotransmission
Child terms with annotated genes: positive regulation of glutamate neurotransmitter secretion in response to membrane depolarization (2)
Aspect: biological process
Evidence codes: IEA electronic annotation

Genes annotated directly (2):
- KMO (kynurenine 3-monooxygenase): involved in, IEA
- STXBP1 (syntaxin binding protein 1): involved in, IEA

Further genes annotated to more specific terms (2):
RAB3GAP1, DTNBP1
